Gene set: wounds and injuries
Species: Homo sapiens
Database: Harmonizome dataset GAD Gene-Disease Associations
Set type: disease
Association: gene-disease associations curated from genetic association studies
Measurement: genetic association by data aggregation from genome-wide association and other genetic association studies

Genes (7):
- MT-ND2 (mitochondrially encoded NADH dehydrogenase 2)
- CD14 (CD14 molecule)
- SLC6A4 (solute carrier family 6 member 4)
- TNF (tumor necrosis factor)
- ACE (angiotensin I converting enzyme)
- MT-ND1 (mitochondrially encoded NADH dehydrogenase 1)
- MT-ND3 (mitochondrially encoded NADH dehydrogenase 3)
